# aspergillosis

Organism: Rattus norvegicus
Source: Rat Genome Database disease ontology annotations
Evidence codes: IEP expression pattern; ISO sequence orthology

An opportunistic mycosis that involves a spectrum of diseases of humans and animals caused by members of the genus Aspergillus infecting lungs, brain, kidney, heart, bone, eyes, sinuses, skin and gastrointestinal tract. It is a serious illnesses in people with a weakened immune system.

Genes annotated directly (17):
- Ager (advanced glycosylation end product-specific receptor): ISO PMID:22114731
- Ccl19 (C-C motif chemokine ligand 19): ISO PMID:19783686
- Ccr7 (C-C motif chemokine receptor 7): ISO PMID:19783686
- Cd209d (CD209d molecule): ISO PMID:21381282
- Cftr (CF transmembrane conductance regulator): severity, ISO PMID:22135344
- Chit1 (chitinase 1): ISO PMID:32184111
- Clec1a (C-type lectin domain family 1, member A): ISO from CTD; ISO from ClinVar PMID:25741868 | susceptibility, ISO from OMIM
- Clec7a (C-type lectin domain containing 7A): ISO from CTD; ISO from OMIM; ISO from ClinVar PMID:25741868
- Crp (C-reactive protein): treatment, ISO PMID:20879853
- Il15 (interleukin 15): ISO PMID:16893395
- Mbl1 (mannose binding lectin 1): susceptibility, ISO PMID:20064561
- Mbl2 (mannose binding lectin 2): susceptibility, ISO PMID:20064561
- Ptgdr2 (prostaglandin D2 receptor 2): treatment, IEP PMID:24329550
- S100b (S100 calcium binding protein B): ISO PMID:22114731
- Tlr1 (toll-like receptor 1): susceptibility, ISO PMID:16461792
- Tlr2 (toll-like receptor 2): ISO PMID:19781388
- Tlr6 (toll-like receptor 6): susceptibility, ISO PMID:16461792

Further genes annotated to more specific terms (28):
Ccl17 Ccl2 Ccl20 Ccr1 Ccr2 Ccr6 Chia Cxcr3 Cybb Cyp2c6 Dennd1b Elane Fgf2 Icam1 Ighe Il17a Il1a Il1b Itih4 Plat Ptx3 RT1-Bb RT1-Db1 Tlr4 Tlr9
Tnf Tnfrsf1a Vegfa

Identifier: DOID:13564
Synonyms: aspergilloses; infection due to Aspergillus
Parent terms: is a allergic disease; is a opportunistic mycosis; is a Fungal Lung Diseases; is a Hyalohyphomycosis
Child terms with annotated genes: invasive aspergillosis (35)
